Organism: Homo sapiens
Source: Gene Ontology annotations
Aspect: cellular component
Evidence codes: IBA biological aspect of ancestor; IDA direct assay; IEA electronic annotation; IMP mutant phenotype; IPI physical interaction; ISS sequence or structural similarity; NAS non-traceable author statement; TAS traceable author statement

Genes annotated directly (187):
- ABCG5: part of, IDA PMID:14504269; IEA
- ABCG8: part of, IDA PMID:14504269; IBA
- ACVR1B: part of, IDA PMID:14517293
- ACVR2A: part of, IPI with ENG PMID:9872992; IEA
- ACVR2B: part of, IPI with ENG PMID:9872992; IEA
- ADCYAP1R1: part of, IDA PMID:23382219
- ADGRV1: part of, IDA PMID:23382219
- ADRA2A: part of, IDA PMID:10948191
- ADRB2: part of, IDA PMID:15123695; IDA PMID:23382219
- ADRB3: part of, IDA PMID:15123695
- AMN: part of, IPI PMID:30523278; IBA
- APP: part of, IDA PMID:23382219
- BMPR1B: part of, TAS PMID:14523231; IBA
- CAPRIN2: part of, IDA PMID:18762581
- CD200R1: part of, IDA PMID:23382219; IBA
- CD36: part of, IPI with TLR4, TLR6 (part of monocyte; coincident with amyloid-beta polypeptide 42; part of intracellular anatomical structure; part of monocyte; coincident with oxidised LDL) PMID:20037584; IPI with TLR4, TLR6 (part of monocyte; coincident with amyloid-beta polypeptide 42; existence overlaps endocytosis; part of monocyte; coincident with oxidised LDL) PMID:20037584
- CD8A: part of, IPI PMID:17243170; IEA
- CGA: part of, IPI PMID:15662415
- CHI3L1 (chitinase 3 like 1): part of, NAS PMID:27629921
- CR1L: part of, IDA PMID:23382219
- CR2: part of, IDA PMID:23382219
- CSF1: part of, IDA PMID:22153499
- CSF1R: part of, IDA PMID:22153499; IPI PMID:22483114; IBA
- CUBN: part of, IPI PMID:30523278; ISS
- DDR1: part of, IDA PMID:23382219; IBA
- EBI3: part of, NAS PMID:34788131; IPI PMID:35579417
- EGFR: part of, IDA PMID:23382219; IBA
- ENG: part of, IPI with ACVR2A PMID:9872992; IPI with ACVR2B PMID:9872992
- EPO: part of, IPI PMID:9774108
- EPOR: part of, IPI PMID:9774108
- ERBB2: part of, IDA PMID:23382219; IDA PMID:7514177; TAS PMID:7556068; IBA
- ERBB3: part of, IDA PMID:23382219; IBA; ISS PMID:7514177
- ERBB4: part of, IDA PMID:23382219; IBA
- FCRL5: part of, IDA PMID:23382219
- FGFR1: part of, IDA PMID:23382219; IBA
- FLT1: part of, IDA PMID:23382219; IBA
- FLT4: part of, IDA PMID:23382219; IBA
- FSHB: part of, IPI PMID:15662415
- FSHR: part of, IPI PMID:15662415; IDA PMID:24692546
- GABRQ: part of, IDA PMID:23382219
- GFRA1: part of, IBA; IEA
- GHR: part of, IDA PMID:8137822
- GPBAR1: part of, IDA PMID:12419312; IDA PMID:12524422
- GPR101: part of, IDA PMID:23382219
- GPR119: part of, IDA PMID:23382219
- GPR160: part of, IDA PMID:23382219; IBA
- GPR20: part of, IDA PMID:23382219
- GPR37: part of, IDA PMID:23382219; IBA
- GPR37L1: part of, IDA PMID:23382219; IBA
- GPR61: part of, IDA PMID:23382219; IBA
- GPR62: part of, IDA PMID:23382219; IBA
- GPR63: part of, IDA PMID:23382219
- GPR84: part of, IDA PMID:23382219
- GPRC5C: part of, IDA PMID:23382219; IBA
- GRM7: part of, IDA PMID:23382219
- IFNAR1: part of, IPI PMID:21854986
- IFNAR2: part of, IPI PMID:21854986
- IFNW1 (interferon omega 1): part of, IPI PMID:21854986
- IGF1R: part of, IDA PMID:23382219; IPI PMID:35749888; IDA PMID:8452530
- IL10RB: part of, IPI PMID:25706098; NAS PMID:30809226
- IL11 (interleukin 11): part of, IPI PMID:37985757; NAS PMID:37985757
- IL11RA: part of, IPI PMID:37985757; NAS PMID:37985757; IBA
- IL12A: part of, NAS PMID:34788131
- IL12RB2: part of, NAS PMID:34788131; IBA
- IL13: part of, IPI PMID:27629921; NAS PMID:27629921
- IL13RA2: part of, IPI PMID:27629921; NAS PMID:27629921; IBA
- IL18R1: part of, NAS PMID:30819901
- IL19: part of, IPI PMID:16365913
- IL1RAP: part of, IPI PMID:21965679; NAS PMID:21965679; NAS PMID:23980170
- IL20RA: part of, IPI PMID:16365913; NAS PMID:30809226; NAS PMID:35054813
- IL20RB: part of, IPI PMID:16365913; IPI PMID:30111632; NAS PMID:35054813
- IL22: part of, IPI PMID:25706098
- IL22RA1: part of, IPI PMID:25706098; IPI PMID:30111632
- IL23R: part of, IDA PMID:23382219
- IL24: part of, IPI PMID:30111632; NAS PMID:35054813
- IL26: part of, NAS PMID:30809226
- IL27: part of, IPI PMID:35579417
- IL27RA: part of, NAS PMID:34788131; IPI PMID:35579417
- IL33: part of, NAS PMID:23980170
- IL33R: part of, NAS PMID:23980170
- IL34: part of, IPI PMID:22483114
- IL36A (interleukin 36 alpha): part of, IPI PMID:21965679
- IL36B: part of, NAS PMID:21965679
- IL36G: part of, IPI PMID:21965679
- IL36R: part of, IPI PMID:21965679; NAS PMID:21965679
- IL37: part of, NAS PMID:30819901
- IL4R: part of, IDA PMID:23382219
- IL6ST: part of, NAS PMID:34788131; IPI PMID:35579417; IPI PMID:37985757; NAS PMID:37985757; 1 more
- IMPG2: part of, IDA PMID:23382219
- INSR: part of, IDA PMID:23382219
- INSRR: part of, IDA PMID:23382219
- ITGA3: part of, IDA PMID:23382219
- ITGB1: part of, IDA PMID:23382219
- ITGB2: part of, IDA PMID:23382219
- ITGB3: part of, IDA PMID:23382219
- ITGB4: part of, IDA PMID:23382219; IEA
- ITGB5: part of, IDA PMID:23382219
- ITGB6: part of, IDA PMID:23382219
- ITGB7: part of, IDA PMID:23382219
- ITLN1: part of, IDA PMID:23382219
- ITPR2: part of, IDA PMID:23382219
- ITPR3: part of, IDA PMID:23382219
- KCTD16: part of, IBA; IEA
- KCTD8 (potassium channel tetramerization domain containing 8): part of, IBA; IEA
- KLRC1: part of, IDA PMID:18448674; IPI PMID:18448674; IEA
- KLRC2: part of, IDA PMID:18448674; IEA
- KLRD1: part of, IDA PMID:18448674; IPI PMID:18448674
- LDLR: part of, IDA PMID:23382219
- LEP: part of, IPI PMID:36959263
- LEPR: part of, IDA PMID:23382219; IPI PMID:36959263; IBA
- LIFR: part of, IDA PMID:12643274; IDA PMID:8999038; IBA
- LOXL4 (lysyl oxidase like 4): part of, IDA PMID:23382219
- LRP1: part of, IDA PMID:23382219
- LRP1B: part of, IDA PMID:23382219; IBA
- LRP2: part of, IDA PMID:23382219; ISS; IBA; IEA
- LRP5: part of, IDA PMID:18762581
- LRP8: part of, IDA PMID:23382219
- LY96: part of, IPI PMID:19252480
- MCOLN1: part of, IDA PMID:23382219
- MPL: part of, IPI PMID:37633268
- MTNR1A: part of, IDA PMID:10531408
- MTTP: part of, IDA PMID:23382219
- MUSK: part of, IDA PMID:23382219; IBA
- NBR1: part of, IDA PMID:19250911
- NLGN1: part of, ISS
- NOTCH1: part of, IDA PMID:23382219; IBA
- NOTCH2: part of, IDA PMID:23382219; IEA; IBA
- NOTCH3: part of, IDA PMID:23382219; IBA; IEA
- NPR1: part of, IDA PMID:23382219
- NR1H3: part of, IDA PMID:18511497
- NR1H4: part of, IDA PMID:10334992
- NR3C2: part of, IDA PMID:23382219
- NRP1 (neuropilin 1): part of, TAS PMID:21245381
- NT5DC3: part of, IDA PMID:23382219
- NTRK1: part of, IDA PMID:23382219; IBA
- NTRK2: part of, IDA PMID:23382219; IBA
- NTRK3: part of, IDA PMID:23382219; IBA
- OLR1: part of, IDA PMID:23382219; IBA
- P2RX2: part of, IDA PMID:15313628; IDA PMID:23382219; IBA
- P2RX3: part of, IDA PMID:23382219
- P2RX6: part of, IDA PMID:15313628
- PEX5L: part of, IDA PMID:23382219
- PIGR: part of, IDA PMID:23382219
- PKD1L3: part of, ISS
- PKD2L1: part of, ISS; IEA
- PLA2R1: part of, IDA PMID:23382219; IBA
- PLXDC1: part of, IDA PMID:23382219
- PPARG: part of, IDA PMID:19043829
- PTH1R: part of, ISS
- PTPRA: part of, IDA PMID:23382219
- PTPRB: part of, IDA PMID:23382219; IBA
- PTPRN2: part of, IDA PMID:23382219
- RAMP1: part of, IDA PMID:15613468; IBA
- RAMP2: part of, IDA PMID:15613468; IBA
- RAMP3: part of, IDA PMID:15613468; IBA
- RET: part of, IDA PMID:23382219; IBA
- RIPK1: part of, IDA PMID:8612133
- RNMT: part of, IDA PMID:23382219
- ROR1: part of, IDA PMID:23382219; IBA
- RXRA: part of, IDA PMID:17426122; IDA PMID:19043829
- SCIMP: part of, ISS; IEA
- SIGIRR: part of, NAS PMID:30819901
- SLITRK5: part of, IDA PMID:23382219
- SMAD3: part of, IMP PMID:8774881
- TAOK2: part of, IDA PMID:23382219
- TAS1R2: part of, IDA PMID:23382219
- TGFBR1: part of, IDA PMID:14517293; IDA PMID:8774881
- TGFBR2: part of, IDA PMID:11157754; IDA PMID:7852346; IDA PMID:8774881; IEA
- TGFBR3: part of, IDA PMID:11157754; IEA
- THPO: part of, IPI PMID:37633268
- TLR1: part of, IPI PMID:23155421; IEA
- TLR10: part of, IPI PMID:23155421; IEA
- TLR2: part of, IPI PMID:23155421; IBA; IEA
- TLR4: part of, IPI PMID:19252480; IPI PMID:20037584; IPI with CD36, TLR6 (part of monocyte; coincident with amyloid-beta polypeptide 42; part of intracellular anatomical structure; part of monocyte; coincident with oxidised LDL) PMID:20037584; IEA
- TLR6: part of, IPI PMID:20037584; IPI with TLR4, CD36 (part of monocyte; coincident with amyloid-beta polypeptide 42; part of intracellular anatomical structure; part of monocyte; coincident with oxidised LDL) PMID:20037584; IPI with TLR4, CD36 (part of monocyte; coincident with amyloid-beta polypeptide 42; existence overlaps endocytosis; part of monocyte; coincident with oxidised LDL) PMID:20037584; IEA
- TLR7: part of, IDA PMID:23382219
- TM7SF2: part of, IDA PMID:23382219
- TMEM219: part of, IPI PMID:27629921; NAS PMID:27629921
- TNFRSF11B: part of, IPI PMID:9168977
- TNFRSF1A: part of, IDA PMID:23382219; IBA
- TRADD: part of, IDA PMID:8612133
- TRPC1: part of, IDA PMID:23382219
- TRPV3: part of, IDA PMID:23382219
- TSHR: part of, IDA PMID:23382219
- VDR: part of, IDA PMID:17426122
- VIPR1: part of, IDA PMID:23382219
- VLDLR: part of, IDA PMID:23382219

Genes annotated directly: part of, IBA (49):
MST1R, PRLR, TEK, OSMR, PTPRQ, DDR2, FGFR3, BMPR2, IL5RA, PDGFRB, KCTD12, AMHR2, BMPR1A, KIT, RYK, CSF3R, EPHA2, CD200R1L, FGFR2, EPHA1, IL13RA1, KDR, IL6R, GFRAL, IL31RA,
GFRA2, EPHB4, GPRC5A, FLT3, ROS1, ROR2, LTK, ALK, GPRC5D, MET, CRLF1, GFRA3, IL2RG, IL3RA, PDGFRA, GFRA4, AXL, IL12RB1, TYRO3, CRLF2, FGFR4, TIE1, GPRC5B, MERTK

Genes annotated directly: part of, IEA (4):
GABRA5, GABRB1, GABRG1, TRAF2

Further genes annotated to more specific terms (251):
ABHD12, ABHD6, ACKR1, ACVR1, ACVR1C, ACVRL1, AHR, AHRR, AIP, ALCAM, APBB1IP, ARNT, ARNT2, B2M, BIRC2, BIRC3, BMAL1, BMAL2, BMP2, CACNG2, CACNG3, CACNG4, CACNG5, CACNG7, CACNG8,
CALCR, CALCRL, CCRL2, CD14, CD247, CD3D, CD3E, CD3G, CD4, CD40, CD44, CD6, CD74, CD79A, CD79B, CD8B, CEACAM1, CHRFAM7A, CHRNA1, CHRNA10, CHRNA2, CHRNA3, CHRNA4, CHRNA5, CHRNA6,
CHRNA7, CHRNA9, CHRNB1, CHRNB2, CHRNB3, CHRNB4, CHRND, CHRNE, CHRNG, CHUK, CMKLR1, CMKLR2, CNIH2, CNIH3, CNTFR, CPT1C, CSF2, CSF2RA, CSF2RB, CXCL8, CXCR1, CXCR2, DIABLO, DLG4, DRD1,
DRD2, EMILIN1, EPS8, FLNA, GABBR1, GABBR2, GABRA1, GABRA2, GABRA3, GABRA4, GABRA6, GABRB2, GABRB3, GABRD, GABRE, GABRG2, GABRG3, GABRP, GABRR1, GABRR2, GABRR3, GH1, GP1BA, GP1BB, GP5,
GP9, GPR156, GRIA1, GRIA2, GRIA3, GRIA4, GRID1, GRID2, GRIK1, GRIK2, GRIK3, GRIK4, GRIK5, GRIN1, GRIN2A, GRIN2B, GRIN2C, GRIN2D, GRIN3A, GRIN3B, GRM1, HFE, HJV, HSP90AB1, HSPD1,
HTR1B, HTR2A, HTR2B, HTR2C, HTR3A, HTR3B, HTR3C, HTR3D, HTR3E, HTRA2, IFNL1, IFNLR1, IGHE, IGHM, IKBKB, IL10, IL10RA, IL12B, IL15, IL15RA, IL18, IL18BP, IL18RAP, IL1A, IL1B,
IL1R1, IL1R2, IL2, IL20, IL22RA2, IL23A, IL2RA, IL2RB, IL3, IL36RN, IL4, IL5, IL6, IL7, IL7R, INS, IRS1, ITGA1, ITGA10, ITGA11, ITGA2, ITGA2B, ITGA4, ITGA5, ITGA6,
ITGA7, ITGA8, ITGA9, ITGAD, ITGAE, ITGAL, ITGAM, ITGAV, ITGAX, ITGB8, ITGBL1, JAK1, JAK2, LIME1, LTA, LTB, LTBR, LYN, NRN1, NRP2, OLFM2, OLFM3, PLXNA1, PLXNA2, PLXNA3,
PLXNA4, PLXNB1, PLXNB2, PLXNB3, PLXNC1, PLXND1, PSG9, PTK2B, PTPN6, RARRES2, RNF31, SACM1L, SDCBP, SEMA4D, SHISA6, SHISA8, SHISA9, SKAP1, STXBP5, SYK, TAS1R3, TF, TFR2, TFRC, TGFB1,
TGFB3, TNF, TNFRSF14, TNFRSF1B, TNFRSF6B, TNFSF14, TRA, TRAC, TRAF3, TRAF5, TRAF6, TRAT1, TRAV27, TRB, TRBC1, TRBC2, TRBV19, TRDC, TREM2, TRGC1, TRGC2, TRIL, TYK2, VWC2, VWC2L,
ZAP70

GO term: signaling receptor complex
Any protein complex that binds a signaling molecule such as a hormone, neurotransmitter, molecular pattern recognition receptor (PAMPs and DAMPS), or an intracellular messenger to initiate a change in cell function.
Identifier: GO:0043235
Parent terms: is a protein-containing complex
Child terms with annotated genes: semaphorin receptor complex (14); tumor necrosis factor receptor superfamily complex (14); aryl hydrocarbon receptor complex (8); macrophage migration inhibitory factor receptor complex (2); lipopolysaccharide receptor complex (5); growth hormone receptor complex (3); serotonin receptor complex (5); G protein-coupled serotonin receptor complex (4); plasma membrane signaling receptor complex (237); decoy receptor complex (12); GABA receptor complex (21); taste receptor complex (2); interleukin-7 receptor complex (3); interleukin-15 receptor complex (4); interleukin-10 receptor complex (3); ANPR-A receptor complex (1)
